Gene set: aptamers
Species: Homo sapiens
Database: Harmonizome dataset GeneRIF Biological Term Annotations
Set type: biological term
Association: gene-biological term associations from literature-supported statements describing functions of genes
Measurement: association by literature curation

Genes (11):
- F2 (coagulation factor II, thrombin)
- NPM1 (nucleophosmin 1)
- APP (amyloid beta precursor protein)
- MAPRE1 (microtubule associated protein RP/EB family member 1)
- RAD51 (RAD51 recombinase)
- HMGB1 (high mobility group box 1)
- RET (ret proto-oncogene)
- CCR5 (C-C motif chemokine receptor 5)
- CREBBP (CREB binding lysine acetyltransferase)
- MAPRE3 (microtubule associated protein RP/EB family member 3)
- SNIP1 (Smad nuclear interacting protein 1)
